# Isobutyryl-CoA dehydrogenase deficiency

Organism: Homo sapiens
Source: Enrichr library Rare Diseases AutoRIF ARCHS4 Predictions
Set type: genes associated with a disease
Resource: https://amp.pharm.mssm.edu/geneshot/

Genes (200):
A1BG, A1CF, A2M, ABCB4, ABCC2, ABCC6, ABCG5, ABCG8, ACOX2, ACSM2A, ACSM2B, ACSM5, ACSS3, ADH1A, ADH4, ADH6, AFM, AGT, AGXT, AHSG, AKR1C4, ALB, ALDH4A1, AMBP, ANG,
ANGPTL3, ANGPTL8, AOX1, APCS, APOA2, APOA5, APOB, APOC1, APOC2, APOC3, APOC4-APOC2, APOH, APOM, ARG1, ARHGEF10L, ARSL, ASGR1, ASGR2, ASL, ATRN, BAAT, BHMT2, BPIFB2, C2, C2orf72,
C3, C3P1, C4A, C4B, C4BPA, C4B_2, C5, C6, C8A, C8B, C9, CFB, CFHR1, CFHR2, CFHR3, CFHR5, CFI, CP, CPB2, CPN1, CYP2C8, CYP2C9, CYP2D6, CYP2E1, CYP4A11,
CYP4A22, CYP8B1, DPYS, DUSP9, EHHADH, ENTPD5, EPHX1, F10, F11, F12, F13B, F2, F5, F7, F9, FABP1, FGA, FGB, FGFR4, FGG, FGL1, FMO3, FMO5, FTCD, G6PC1,
GCKR, GJB1, GLTPD2, GLUD1, GLYCTK, GPC3, GPT2, GYS2, HAO1, HAO2, HGD, HGFAC, HNF4A, HNMT, HP, HPD, HPN, HPR, HPX, HRG, HSD17B6, HYAL1, IGFBP1, INHBC, ITIH1,
ITIH2, ITIH3, ITIH4, KNG1, MAT1A, MBL2, MLXIPL, MST1, MST1P2, MTND4P20, NR1H4, NR1I2, ORM1, ORM2, OTC, PAH, PC, PCK2, PCSK6, PCYT2, PGLYRP2, PIPOX, PLA2G12B, PLG, PON1,
POR, PROC, PRODH2, RAB17, RBP4, RGN, RNF128, RP11-903H12.5, RP4-608O15.3, RRBP1, SAA4, SARDH, SDS, SEC16B, SELENOP, SEMA4G, SERPINA1, SERPINA11, SERPINA3, SERPINA4, SERPINA5, SERPINA7, SERPINC1, SERPIND1, SERPINF1,
SERPINF2, SLC13A5, SLC22A1, SLC22A7, SLC25A47, SLC2A2, SLC38A3, SLC39A14, SLCO1B1, SLCO2B1, SMLR1, SULT2A1, TAT, TDO2, TF, TM4SF5, TMPRSS6, UGT1A4, UGT2B10, UGT2B27P, UGT2B4, UGT2B7, UNC93A, UROC1, VTN
